Organism: Homo sapiens
Source: Enrichr library CellMarker Augmented 2021
Set type: marker genes of a cell type
Resource: http://biocc.hrbmu.edu.cn/CellMarker/

Genes (100):
- ADGRF4 (adhesion G protein-coupled receptor F4)
- ALDH1A3 (aldehyde dehydrogenase 1 family member A3)
- ANO1 (anoctamin 1)
- AP1M2 (adaptor related protein complex 1 subunit mu 2)
- ARL14 (ARF like GTPase 14)
- ARSJ (arylsulfatase family member J)
- B3GNT3 (UDP-GlcNAc:betaGal beta-1,3-N-acetylglucosaminyltransferase 3)
- BAIAP2L1 (BAR/IMD domain containing adaptor protein 2 like 1)
- BDKRB2 (bradykinin receptor B2)
- BNC1 (basonuclin zinc finger protein 1)
- BTC (betacellulin)
- C19orf33 (chromosome 19 open reading frame 33)
- C1orf116 (chromosome 1 open reading frame 116)
- C6orf132 (chromosome 6 open reading frame 132)
- CARD10 (caspase recruitment domain family member 10)
- CAV1 (caveolin 1)
- CAV2 (caveolin 2)
- CBLC (Cbl proto-oncogene C)
- CDCP1 (CUB domain containing protein 1)
- CDH3 (cadherin 3)
- CLDN1 (claudin 1)
- CLDN4 (claudin 4)
- COL17A1 (collagen type XVII alpha 1 chain)
- DMKN (dermokine)
- DSG2 (desmoglein 2)
- DSP (desmoplakin)
- EGFR (epidermal growth factor receptor)
- EHF (ETS homologous factor)
- EPHA2 (EPH receptor A2)
- ESRP1 (epithelial splicing regulatory protein 1)
- F3 (coagulation factor III, tissue factor)
- FBLIM1 (filamin binding LIM protein 1)
- FERMT1 (FERM domain containing kindlin 1)
- FGFBP1 (fibroblast growth factor binding protein 1)
- GJB3 (gap junction protein beta 3)
- GJB4 (gap junction protein beta 4)
- GNG12 (G protein subunit gamma 12)
- GPR39 (G protein-coupled receptor 39)
- GPR87 (G protein-coupled receptor 87)
- GPRC5A (G protein-coupled receptor class C group 5 member A)
- GRB7 (growth factor receptor bound protein 7)
- IL22RA1 (interleukin 22 receptor subunit alpha 1)
- IRF6 (interferon regulatory factor 6)
- ITGA2 (integrin subunit alpha 2)
- ITGA3 (integrin subunit alpha 3)
- ITGB4 (integrin subunit beta 4)
- ITGB6 (integrin subunit beta 6)
- KLF5 (KLF transcription factor 5)
- KRT15 (keratin 15)
- KRT16 (keratin 16)
- KRT17 (keratin 17)
- KRT18 (keratin 18)
- KRT19 (keratin 19)
- KRT6A (keratin 6A)
- KRT6B (keratin 6B)
- KRT7 (keratin 7)
- KRT8 (keratin 8)
- KRT80 (keratin 80)
- LAD1 (ladinin 1)
- LAMA3 (laminin subunit alpha 3)
- LAMB3 (laminin subunit beta 3)
- LAMC2 (laminin subunit gamma 2)
- LRIG3 (leucine rich repeats and immunoglobulin like domains 3)
- MAL2 (mal, T cell differentiation protein 2)
- MALL (mal, T cell differentiation protein like)
- MET (MET proto-oncogene, receptor tyrosine kinase)
- MISP (mitotic spindle positioning)
- MST1R (macrophage stimulating 1 receptor)
- NTF4 (neurotrophin 4)
- OVOL2 (ovo like zinc finger 2)
- PADI1 (peptidyl arginine deiminase 1)
- PARVA (parvin alpha)
- PERP (p53 apoptosis effector related to PMP22)
- PKP3 (plakophilin 3)
- PPP1R13L (protein phosphatase 1 regulatory subunit 13 like)
- PRSS22 (serine protease 22)
- PSORS1C1 (psoriasis susceptibility 1 candidate 1)
- RHOD (ras homolog family member D)
- RIPK4 (receptor interacting serine/threonine kinase 4)
- RND3 (Rho family GTPase 3)
- S100A14 (S100 calcium binding protein A14)
- S100A16 (S100 calcium binding protein A16)
- S100A2 (S100 calcium binding protein A2)
- SACK1B (scaffolding CK1 anchoring protein B)
- SCEL (sciellin)
- SCNN1A (sodium channel epithelial 1 subunit alpha)
- SDC1 (syndecan 1)
- SDC4 (syndecan 4)
- SERPINB5 (serpin family B member 5)
- SFN (stratifin)
- SH3RF2 (SH3 domain containing ring finger 2)
- SLC44A3 (solute carrier family 44 member 3)
- SPATS2L (spermatogenesis associated serine rich 2 like)
- TACSTD2 (tumor associated calcium signal transducer 2)
- TINAGL1 (tubulointerstitial nephritis antigen like 1)
- TPBG (trophoblast glycoprotein)
- TRIM29 (tripartite motif containing 29)
- TSPAN1 (tetraspanin 1)
- XDH (xanthine dehydrogenase)
- YAP1 (Yes1 associated transcriptional regulator)

Gene set: Bone Marrow Stromal cell:Bone Marrow
